negative regulation of striated muscle contraction (GO:0045988)
Homo sapiens, miEAA, GO Annotations indirect mature

microRNAs (77):
hsa-miR-1233-5p, hsa-miR-127-3p, hsa-miR-1297, hsa-miR-130a-5p, hsa-miR-153-5p, hsa-miR-181a-5p, hsa-miR-181b-5p, hsa-miR-181c-5p, hsa-miR-181d-5p, hsa-miR-1827, hsa-miR-194-3p, hsa-miR-211-3p, hsa-miR-23a-3p, hsa-miR-23b-3p, hsa-miR-23c, hsa-miR-26a-5p, hsa-miR-26b-5p, hsa-miR-302b-5p, hsa-miR-302d-5p, hsa-miR-3153, hsa-miR-3163, hsa-miR-335-3p, hsa-miR-338-3p, hsa-miR-340-5p, hsa-miR-3612,
hsa-miR-3613-3p, hsa-miR-3912-3p, hsa-miR-4262, hsa-miR-4269, hsa-miR-4270, hsa-miR-4441, hsa-miR-4443, hsa-miR-4465, hsa-miR-4514, hsa-miR-4639-3p, hsa-miR-4668-3p, hsa-miR-4668-5p, hsa-miR-4676-5p, hsa-miR-4690-3p, hsa-miR-4692, hsa-miR-4711-5p, hsa-miR-4742-5p, hsa-miR-4795-5p, hsa-miR-500b-3p, hsa-miR-5190, hsa-miR-548ac, hsa-miR-548ae-3p, hsa-miR-548ah-3p, hsa-miR-548aj-3p, hsa-miR-548am-3p,
hsa-miR-548aq-3p, hsa-miR-548bb-3p, hsa-miR-548c-3p, hsa-miR-548d-3p, hsa-miR-548h-3p, hsa-miR-548j-3p, hsa-miR-548x-3p, hsa-miR-548z, hsa-miR-5685, hsa-miR-575, hsa-miR-593-5p, hsa-miR-642a-3p, hsa-miR-642b-3p, hsa-miR-6499-3p, hsa-miR-650, hsa-miR-6715b-5p, hsa-miR-6733-3p, hsa-miR-6733-5p, hsa-miR-6739-5p, hsa-miR-6754-5p, hsa-miR-6776-5p, hsa-miR-6778-5p, hsa-miR-6794-3p, hsa-miR-767-5p, hsa-miR-769-5p,
hsa-miR-7847-3p, hsa-miR-9500
